# gga-miR-29a-5p

Organism: Gallus gallus
Source: miRDB v6.0
Method: targets predicted by MirTarget, scored from 50 to 100; a score above 80 is most likely real

Predicted targets, score 80 to 90 (65):
- TFAP2B (transcription factor AP-2 beta)
- B3GNT4 (UDP-GlcNAc:betaGal beta-1,3-N-acetylglucosaminyltransferase 4)
- DIEXF (digestive organ expansion factor homolog (zebrafish))
- PKN3 (protein kinase N3)
- RASGEF1A (RasGEF domain family member 1A)
- YOD1 (YOD1 deubiquitinase)
- ERN1 (endoplasmic reticulum to nucleus signaling 1)
- CHSY1 (chondroitin sulfate synthase 1)
- GCLM (glutamate-cysteine ligase modifier subunit)
- NFATC2 (nuclear factor of activated T-cells 2)
- NIT2 (nitrilase family member 2)
- ENTPD7 (ectonucleoside triphosphate diphosphohydrolase 7)
- ANGPT1 (angiopoietin 1)
- FRMPD4 (FERM and PDZ domain containing 4)
- PLA2G4B (phospholipase A2 group IVB)
- RASGEF1C (RasGEF domain family member 1C)
- ONECUT2 (one cut homeobox 2)
- ACP2 (acid phosphatase 2, lysosomal)
- CLVS2 (clavesin 2)
- GATB (glutamyl-tRNA amidotransferase subunit B)
- ARHGAP33 (Rho GTPase activating protein 33)
- PDE7B (phosphodiesterase 7B)
- LOXL1 (lysyl oxidase like 1)
- SULF2 (sulfatase 2)
- MSRB3 (methionine sulfoxide reductase B3)
- PMP22 (peripheral myelin protein 22)
- NUFIP1 (NUFIP1, FMR1 interacting protein 1)
- UBQLN1 (ubiquilin 1)
- RTCB (RNA 2',3'-cyclic phosphate and 5'-OH ligase)
- HECW2 (HECT, C2 and WW domain containing E3 ubiquitin protein ligase 2)
- PDE10A (phosphodiesterase 10A)
- CDK6 (cyclin dependent kinase 6)
- RXFP1 (relaxin/insulin like family peptide receptor 1)
- ALDH5A1 (aldehyde dehydrogenase 5 family member A1)
- BORA (bora, aurora kinase A activator)
- RRAGD (Ras-related GTP binding D)
- PARK2 (parkin RBR E3 ubiquitin protein ligase)
- DIP2B (disco interacting protein 2 homolog B)
- CEP97 (centrosomal protein 97)
- CLGN (calmegin)
- KCNJ6 (potassium inwardly rectifying channel subfamily J member 6)
- MFSD4B (major facilitator superfamily domain containing 4B)
- PAK2 (p21 (RAC1) activated kinase 2)
- AFF3 (AF4/FMR2 family member 3)
- UBFD1 (ubiquitin family domain containing 1)
- PAN3 (poly(A) specific ribonuclease subunit PAN3)
- COL12A1 (collagen type XII alpha 1 chain)
- NGLY1 (N-glycanase 1)
- SFT2D2 (SFT2 domain containing 2)
- JCHAIN (joining chain of multimeric IgA and IgM)
- KMT2C (lysine methyltransferase 2C)
- POLR3F (RNA polymerase III subunit F)
- MAU2 (MAU2 sister chromatid cohesion factor)
- CALHM6 (calcium homeostasis modulator family member 6)
- ERO1B (endoplasmic reticulum oxidoreductase 1 beta)
- SNX32 (sorting nexin 32)
- NDUFA5 (NADH:ubiquinone oxidoreductase subunit A5)
- DCX (doublecortin)
- TRPC5 (transient receptor potential cation channel subfamily C member 5)
- DLL4 (delta like canonical Notch ligand 4)
- PPP1R15B (protein phosphatase 1 regulatory subunit 15B)
- GNPTAB (N-acetylglucosamine-1-phosphate transferase alpha and beta subunits)
- SNX2 (sorting nexin 2)
- MYPN (myopalladin)
- SUZ12 (SUZ12 polycomb repressive complex 2 subunit)

Predicted targets, score 90 to 100 (34):
NEU3, CNBP, CDC37L1, GUF1, LUC7L2, RBMS1, MGAT3, EHMT1, AKAP17A, KCNQ1, SOCS2, TTPA, FAM76B, TTI1, EGR4, ACADSB, RTF1, VSTM2A, LUC7L3, TMPRSS6, SSBP2, ADAM12, COLEC11, INSYN2B, GLO1,
FAM120C, FGL1A, RFESD, TMEM33, LOC121106448, PPARGC1A, LOC101750509, RGS9BP, CCDC9B

Transcript models since retired from RefSeq, score 80 or more (81):
XM_015280177, XM_015280182, XM_015281227, XM_015280152, XM_015280175, XM_015285185, XM_015278744, XM_015296716, XM_004938271, XM_015293054, XM_015272699, XM_015290375, XM_015297862, XM_015280086, XM_424482, XM_015289410, XM_015292961, XM_015278762, XM_004947050, XM_015292960, XM_015280165, XM_015286680, XM_004947845, XM_015278755, XM_015281010,
XM_015281229, XM_015278178, XM_015278173, XM_015285179, XM_015281666, XM_015279888, XM_015278174, XM_015281223, XM_015278177, XM_015281222, XM_015277029, XM_015280157, XM_015272684, XM_015285194, XM_015280154, XM_015278179, XM_015273860, XM_015289626, XM_004942018, XM_015280166, XM_015280180, XM_015278750, XM_015292959, XM_015293052, XM_015278741,
XM_015281224, XM_015280168, XM_015284844, XM_015284633, XM_015285697, XM_015278175, XM_015281718, XM_015289489, XM_004940944, XM_015284279, XM_004934680, XM_015280169, XM_015281230, XM_015279565, XM_003642990, XM_015272690, XM_015272706, XM_004947259, XM_015273863, XM_015280178, NM_204907, XM_015280167, XM_015281228, XM_015293053, XM_004934681,
XM_015273871, XM_015280179, XM_015278176, XM_015281226, XM_015292957, XM_004940942
